Organism: Homo sapiens
Source: miEAA, NPInter mature

microRNAs (5):
- hsa-miR-4316
- hsa-miR-452-3p
- hsa-miR-1208
- hsa-miR-1205
- hsa-miR-136-3p

microRNA set: C19orf52
